Gene list: Malignant neoplasm of gastrointestinal tract
Species: Homo sapiens
Database: Enrichr library DisGeNET
Set type: genes associated with a disease
Resource: https://www.disgenet.org

Genes (262):
ABCB1, ABCC1, ABO, ACAD8, ACVR2A, AGR2, AHR, AKR1B10, ALDH2, ALOX5, ALPP, ALX4, APC, APEX1, AREG, ASF1A, ATM, AURKA, AURKB, AXIN1, AXIN2, B4GALNT1, B4GALNT2, BAG3, BAK1,
BAX, BCL2, BCL2L1, BMI1, BMP4, BNIP3, BRCA2, CALM1, CALM2, CALM3, CASP3, CASP5, CBR1, CBS, CCK, CCKBR, CD14, CD24, CD274, CD44, CD82, CDH1, CDKN2A, CDKN2B, CDO1,
CDX1, CDX2, CDX4, CEACAM1, CEACAM3, CEACAM5, CEACAM6, CEACAM7, CFB, CFC1, CHEK2, CHI3L1, CLDN2, CLPTM1L, CRP, CXCL8, CXCR4, CYP2B6, CYP2C19, CYP2E1, CYP3A4, CYP3A5, DAP, DAPK1, DCC,
DMBT1, DNAJC27, DOCK1, DPYD, EBAG9, EGFR, EPHA2, ERBB2, ERBB3, EZH2, F2, FAM107B, FEN1, FGFR2, FHL1, FHL2, FLT1, FOXP3, FUT4, GAST, GDF10, GDF15, GHR, GNG7, GRP,
GSK3B, GSTM1, GSTT1, HDAC9, HHIP, HIC1, HIF1A, HPGD, HPGDS, HSF1, HSP90AA1, HSPA4, HSPA5, HSPB1, HSPB2, HSPB3, IFNA1, IFNA13, IFNA2, IGF1, IGF1R, IGF2R, IL10, IL11, IL18,
IL4R, IL6, IQCB1, IRF1, JAG1, JAK1, KCNQ1, KLF4, KLK10, KRAS, KREMEN2, KRT20, LEP, LGR5, LIAT1, LILRB1, LOC102724560, LOC107984056, LPA, MAL, MAP2K2, MAP3K11, MAPK1, MAPK3, MAPK8,
MARCKSL1, MIR125A, MIR137, MIR145, MIR146A, MIR148A, MIR149, MIR152, MIR17, MIR17HG, MIR195, MIR210, MIR23A, MIR30E, MIR328, MIR375, MIR499A, MIR605, MLH1, MMP1, MMP2, MMP3, MMP7, MSH2, MSH3,
MSH6, MT-CO1, MT-CO2, MTCO2P12, MUC2, MUC5B, MUC6, MUTYH, NANOGP8, NDRG2, NELL2, NET1, NFATC3, NID1, NLRX1, NOD2, NQO1, NR5A2, NRP2, ODC1, OGG1, OLFM4, P2RX5, PDCD4, PKD2,
PKP3, PLA2G1B, PLAU, PLCE1, PMS2, PPARG, PRDM5, PRDX5, PRH1, PSCA, PSG2, PTEN, PTGS1, PTGS2, PTTG1, PVT1, RAPGEF1, REG1A, RGS16, RICTOR, RIMS2, RUNX3, SATB1, SDC1, SMAD2,
SMAD4, SOX10, SP1, SPARC, SPINT1, SPRED2, SPTBN1, SRPX2, ST14, STAT3, STK31, TBC1D9, TERT, TFF2, TGFA, THPO, TIMP1, TNF, TP53, TSG101, TYMP, TYMS, UCHL1, UGT1A1, UGT1A7,
UMPS, VEGFA, VEGFC, WIF1, WLS, XAF1, YAP1, ZEB1, ZEB2, ZIC1, ZNF331, ZSCAN18
